# miR-135-5p (seed AUGGCUU)

Organism: Homo sapiens
Source: TargetScanHuman 8.0
Method: default predictions from seed matches in 3' UTRs; a lower score predicts stronger repression

Members: hsa-miR-135a-5p UAUGGCUUUUUAUUCCUAUGUGA; hsa-miR-135b-5p UAUGGCUUUUCAUUCCUAUGUGA

Cumulative weighted context++ score -0.4 or lower (118):
ABAT, ABCE1, ADARB2, ADCYAP1, ADO, ANGPT2, ANXA7, APLF, ARC, ARL9, ASPH, ATP1B1, BCAT1, C18orf54, C6orf120, CAP2, CCDC170, CCNG2, CEP85L, CHMP4B, CNEP1R1, CPLX1, CPLX2, CSNK1G2, CTTNBP2,
DHODH, DKFZP779J2370, DNAJC9, DRAM2, ELK3, ELOVL6, ENTPD4, ENTPD7, ERGIC2, ERI2, ESRRA, FKBP1A, FOXN3, FOXO1, GARIN1B, GK5, GMFB, GRIN2B, GULP1, HOXA10, HPS5, JAKMIP2, KCNAB3, KCNB1, KCND1,
KCNN3, KDM1B, KDM7A, LANCL1, LYPLA1, LZTS1, MAN1A1, MAPRE2, MFHAS1, MOB1B, MTMR14, MTURN, MYEF2, MYO9A, NAMPT, NEFM, NR3C2, NT5C1A, NTNG1, PCDH9, PDE8B, PELI2, PEX7, PGGT1B, PIGH,
PPM1E, PRIMA1, PRLR, RALBP1, RASAL2, RBAK, RTRAF, SKOR1, SLC24A2, SLC49A4, SLC6A5, SMIM13, SNTB2, SP3, SSR1, SSR2, ST6GAL2, SYT2, SYT3, TBX4, TCF7L2, TEX30, TMED5, TMEM236, TMEM237,
TNPO1, TOPORS, TRPC6, TSEN54, VPS37C, WNT3, ZBTB35, ZCCHC24, ZFAND5, ZNF135, ZNF225, ZNF275, ZNF286A, ZNF286B, ZNF302, ZNF385B, ZNF654, ZRANB2

Score from -0.4 to -0.2 (332):
PDE7B, HMGXB3, ACVR1B, ARHGEF6, SYTL5, ADAM12, ATP2B2, RP11-1055B8.7, CNDP1, HIPK3, RGL1, KLF13, AREL1, RORB, HIF1AN, TBC1D20, GGNBP2, WAC, LATS2, SP9, EIF5A2, WAPL, SIAH1, ZNF648, DCUN1D4,
ZNF322, MAPK10, ANO4, NUCKS1, TBK1, PTK2, C2CD2, CHD1, CNIH1, TMEM156, CCND2, MYCBP, PHF13, PANK1, SNX12, RNF138, HSPE1-MOB4, CHP1, ADCYAP1R1, DPF1, SP1, FMN1, SRSF3, MYOCD, RIMS1,
CALN1, SGMS1, GDPD1, TRPM7, UBE2N, CADM4, DTNA, ZSWIM4, GNG3, ROBO1, ADAMTS9, HIF1A, DOLPP1, CNTNAP1, SLC30A4, DNM3, TADA1, NDRG4, TGFBR1, STK38L, PIP4K2C, STIM2, CAMK2D, GRK5, KLHL28,
UBOX5, PHLDB2, PHOSPHO1, GMEB1, CNTN5, PLCG1, GRID2, GCH1, KAT6B, VPS4A, GPR180, RAB39B, NAGS, RAP1GDS1, ROCK2, ZNF236, PDP1, PCYT1B, BMPER, KLHL15, BNIP2, AP1G2, SCUBE3, CADM3, JAK2,
LMBRD2, HNRNPA1, BTBD10, YWHAG, B3GLCT, CACNA1D, POP1, EMP1, WASHC4, MTUS1, FERMT2, TRPC1, ATP2B4, SNTA1, PPP1CC, ALPK1, GPR3, MID2, TMEM168, CDR2L, RAB3GAP2, SHOC2, EFNB2, ADRA2A, PCMTD2,
TFAP2A, ZBTB46, CCNK, NDFIP2, KCTD1, FUT9, NEGR1, TRAPPC8, TET3, CASZ1, ZNF792, FBXO28, APMAP, ERMP1, CACNA1E, TGFBR2, NCKIPSD, ITGAV, RNF43, INHBA, LRP11, ZNF704, FRMPD4, ZNF182, MYPOP,
ANGPTL2, EYA1, LDB2, RNF24, PCNX2, ELOVL2, RAB33B, DEPDC1, C1orf198, LRRFIP1, SYNGAP1, NXT2, GABRB2, JADE1, ANKRD40, NUDT4, DYRK1B, ODF2, KIF3B, ETV3, ZKSCAN1, CAMK1G, GCLC, PLAGL1, CHSY1,
TTC14, RIC1, PPP2R5C, KLF16, USP13, VLDLR, MOSMO, HMBOX1, INTS2, ST8SIA3, SYT1, BZW2, EVI5, CCSAP, ZNF831, BACH1, SV2C, SLC8A1, BMAL1, SLC39A13, SETD7, ARHGEF2, MAP9, C3orf80, KLF3,
RTCB, HCN1, SEC62, PPP1R12C, EBF1, DUSP5, KIAA0087, PAK5, ATXN7L1, KCNK12, MEF2A, CSNK1A1, MMP11, ACTR3B, KMT5C, ZDHHC6, MEAK7, TBPL1, DCP1A, WDR45B, RBX1, PPP6R3, SEC14L1, PCYT1A, ARHGEF4,
TAF4, PGAM1, FOXN2, MBNL1, GHR, ENTPD1, SEMA3A, CHST11, SHISA7, NCOA2, ATP6V1C2, PTPN1, ARHGAP6, WSCD2, AEBP2, RASSF8, LONRF1, SV2B, MTRF1, ARHGAP11A, HCN2, MEF2C, EXTL2, SDCBP, PPTC7,
RARA, MSRB3, SLC4A8, CNIH4, PDHX, RARB, ZNF292, ZDHHC13, DNAJC16, FGF11, AHCYL1, ZBTB34, DUSP4, CLVS2, FAXC, PDCL, BMPR1A, B4GALT5, DIP2C, DNAJC27, PDE7A, MTDH, FAM81A, SCN2B, NBEA,
RORA, POGK, PCP4L1, DGKH, RPS6KB1, JDP2, SQSTM1, ANP32E, NFATC2IP, PSIP1, YBX2, FCHO2, TEX2, TBC1D4, ZNF143, RAVER2, PSEN1, CXCL12, MTMR2, GCNT2, ANKRD55, RAP2A, SMAD5, KLF4, NET1,
SFRP4, ZCCHC14, PIM2, MSL2, CSMD1, MYO1C, TEN1, NCLN, POU2F3, MRAS, THRB, ZNF385A, RNF152, SLC35A1, APC, BBX, MOB4, SNX18, SLC5A7, SIRT1, ILRUN, TMEM70, GRIK3, GATA3, FRK,
MED13, MAN2A1, SLC9A9, B4GALNT1, NRSN1, HMG20A, PIK3R2

Score weaker than -0.2, or not scored (396):
CDYL2, KCTD10, NFAT5, ZNF652, RIMS2, CACNG2, SAMD8, DIRAS2, GLYCTK, KLF8, ARPIN-AP3S2, AP3S2, CPD, PITPNC1, SIM2, SNX16, PRPF40A, PDE4A, KCNJ3, TCF23, FRMD4A, BTRC, CMC1, PRUNE2, VCAN,
FBXL16, NR2F6, HSPA4L, SLCO5A1, STON2, LMLN, ATXN1L, NCMAP, MYSM1, EXT1, TLK1, ALCAM, KIAA1549, HDAC4, IRS2, TXNIP, WIPF1, PLEKHM1, PDE1C, DDI2, ANO5, CAPN15, CTDSP2, CENPB, TBC1D5,
SEMA6D, SSH1, GDAP1L1, FAM110B, BSN, MCL1, BMPR2, ZRANB1, IQSEC2, MTSS1, SPRY3, MAP4, AGO3, TMEM178B, SETBP1, CSNK1G3, POLH, GSE1, POU6F2, FOXK1, ANKRD52, ORMDL2, TNPO2, NUP153, RAB26,
KCNC3, HOXD9, SCN2A, SMARCA2, CRAMP1, PLCB1, BAG4, RNF144A, ILDR2, PSD3, ASF1A, BACE1, UBE2D3, DDX3X, DLGAP2, PHF19, SACK1F, GCLM, STAT6, ZNF217, MEGF11, ASAP1, SCAI, NOS1AP, RAF1,
QKI, CSNK1G1, LIMD1, ULK2, HERPUD2, SLC30A6, MYPN, TSPAN31, DESI1, COL4A3, SOCS4, TSC22D2, DLG2, FANCF, ATXN1, RALGPS2, RYBP, KDM5B, RCOR1, ROCK1, ZNF862, ZNF70, KDM5A, ARFGEF3, NSG1,
SERTAD2, RNF217, EYA4, TSR2, UGGT1, SLITRK6, DNAL1, ATP8A1, ZNF304, AGPS, PALM2AKAP2, LPGAT1, SPOCK1, SKI, BEND3, ELK4, JOSD1, IGF2BP1, VPS13B, SLITRK4, OTUD3, EIF2S1, ABI2, TIAM1, TET2,
CDKN2C, PTPRD, TLN1, GSK3B, HINT1, SLC16A6, BMAL2, TBC1D30, CALML4, CCDC50, IGSF10, NPTX1, PATL1, CHEK1, SP8, STK35, DCLK1, NCOA1, RIMKLA, BTBD2, SPATA2, TNIK, PRRC2C, ATG14, ZDHHC23,
TMEM106B, YTHDF3, SLC12A6, PDGFA, PLCL2, CCSER2, CD47, DTX3L, REST, ZCCHC3, ERC2, SPRED1, TRIM23, GABRA5, AKT3, SLC46A1, DENND2A, PRORP, GAS7, SCML4, IL6ST, ERBB4, HOXA2, MEGF9, BRWD1,
NEURL1, NEK9, FTO, PIAS4, DAG1, LMTK2, GTF2A1, SLC6A4, SMARCE1, MIER2, SLC44A5, KCNJ6, SLC6A8, RAB1B, KCNC2, PPARGC1B, ADNP, CLASP1, MYT1L, PTPN3, SORL1, ZDHHC18, ANK3, IPMK, CADM1,
GPR158, ZBED4, EPHA7, PIK3R3, URI1, LDLRAD4, VAMP2, ZNF226, CUX2, HNRNPA3, MTCL1, RPS6KA6, GPR155, CIC, DST, SLC25A32, RBM23, DCP2, TFDP2, AOPEP, PRDM16, THRA, ATAD1, MED1, USP42,
GPM6B, CLCN3, NUFIP2, AHSA2P, SRI, GPC1, MMP16, HIC2, ZBTB44, GUCY1A2, NADK2, HS6ST1, TOR2A, TLCD5, RRBP1, FZD1, EBAG9, GATC, GNAQ, RBFOX2, GABRB1, DUSP8, SCARF1, ATRNL1, SYNCRIP,
ZNF362, NECTIN1, TMEM107, PLEKHA2, PTPRF, NFXL1, GRAMD4, FAM199X, GNG7, HYCC2, KCNS3, STRBP, CTC-432M15.3, RELCH, LIMK2, MAPKBP1, DIDO1, XPO7, BTAF1, KCTD12, NPAT, KCNQ3, DNAJC10, MDM4, NF1,
SLC44A1, MIDEAS, RP11-315D16.2, MCTS1, PTPRT, ENAH, ARIH1, TRPM3, RPS6KA5, SHISA6, GGA1, PDE3B, COL5A1, SS18, UTRN, VGLL4, PLXDC2, MBD6, USP31, LAS1L, NAALADL2, PTPDC1, RAB5B, RAPGEF6, CEP170,
HNRNPR, COG5, NPC1, ERP29, PTBP2, SCRT1, MTMR12, DCUN1D3, SCML2, RSF1, GALNT13, PANK3, FNDC5, ZNRF3, LANCL3, TRAF4, SUPT6H, PELI1, PLCXD3, IDH3G, AL021546.6, ELAPOR2, MANEAL, CBLB, ARHGEF7,
SNRK, SRSF10, BZW1, EXOC5, RSBN1L, PPM1F, PRKD3, HOXB2, EDEM3, SLC39A9, DDX3Y, TOMM6, CCDC171, BCL2L2, AGO1, NETO2, ARFGEF2, TIMM13, SMC1A, PHLPP2, ARNT, SASH1, RNF166, SMAD2, MBD2,
ARL5B, HNRNPU, OTUD7B, NHERF2, LMX1B, ATP2B3, ACOX1, KPNA3, TEFM, CSF1, LRRN1, PGR, ARHGAP19, SPTBN4, BCL9L, ARHGAP32, SESN3, ZNF84, DIAPH2, UNC13A, TMEM9
